Organism: Sus scrofa
Source: Gene Ontology annotations
Aspect: biological process
Evidence codes: IEA electronic annotation

Genes annotated directly: involved in, IEA (6):
- ACVR1C (activin A receptor type 1C)
- ARHGDIB (Rho GDP dissociation inhibitor beta)
- CALR (calreticulin)
- GJA1 (gap junction protein alpha 1)
- NODAL (nodal growth differentiation factor)
- TIMP1 (TIMP metallopeptidase inhibitor 1)

GO term: negative regulation of trophoblast cell migration
Any process that stops, prevents or reduces the frequency, rate or extent of trophoblast cell migration.
Identifier: GO:1901164
Synonyms: down regulation of trophoblast cell migration; down-regulation of trophoblast cell migration; downregulation of trophoblast cell migration
Parent terms: is a negative regulation of cell migration; is a negative regulation of multicellular organismal process; is a regulation of trophoblast cell migration; is a negative regulation of reproductive process
Regulates: negatively regulates trophoblast cell migration
